Organism: Rattus norvegicus
Source: Alliance of Genome Resources disease annotations
Evidence codes: IDA direct assay

Associated genes (2):
- Cd40 (CD40 molecule): implicated, IDA PMID:19269163
- Cd40lg (CD40 ligand): implicated, IDA PMID:19269163

Disease: Ehrlich tumor carcinoma
A transplantable, poorly differentiated malignant tumor which appeared originally as a spontaneous breast carcinoma in a mouse. It grows in both solid and ascitic forms.
Identifier: DOID:5050
Synonyms: Ehrlich's tumor; Ehrlich's tumour; Ehrlich Ascites Tumor; Ehrlich tumour carcinoma
Parent terms: is a carcinoma; is a breast carcinoma; is a Experimental Neoplasms
